Organism: Rattus norvegicus
Source: Gene Ontology annotations
Aspect: molecular function
Evidence codes: IEA electronic annotation; ISO sequence orthology

Genes annotated directly (1):
- Wapl (WAPL cohesin release factor): enables, IEA; ISO

GO term: ATP-dependent protein-DNA unloader activity
Facilitating the removal of a protein or protein complex from a DNA molecule driven by ATP hydrolysis. This can be achieved for example by introducing non-canonical DNA structures or generating torque to directly inhibit a protein-DNA binding interaction.
Identifier: GO:0140083
Synonyms: ATP-dependent protein-DNA unloading activity; protein-DNA unloading ATPase activity
Parent terms: is a ATP-dependent activity, acting on DNA
